# Thyroid gland - T-cells (cell type enriched in tissue)

Organism: Homo sapiens
Source: Human Protein Atlas

Genes (348):
ACAP1, ACSL6, ACY3, ADAM28, ADAM8, ADGRG5, AGAP2, AKNA, AMPD3, ANKRD44, ANO9, ANXA2R, AOAH, APOBEC3D, APOBEC3F, APOBEC3G, APOBEC3H, ARHGAP25, ARHGAP4, ARHGAP45, ARHGAP9, ARHGEF1, ARL4C, ARMH1, ARRDC5,
ASTL, B2M, BAIAP3, BCL11B, BIN2, BIRC3, BTG1, BTN2A2, BTN3A1, BTN3A2, C11orf21, C12orf42, C5orf58, CAMK4, CARD11, CARMIL2, CASP1, CASP10, CCDC88B, CCDC88C, CCL3, CCL4, CCL4L2, CCL5, CD1C,
CD2, CD226, CD244, CD247, CD27, CD28, CD300A, CD300LB, CD37, CD3D, CD3E, CD3G, CD48, CD5, CD52, CD6, CD69, CD7, CD70, CD74, CD8A, CD8B, CD96, CDHR1, CEACAM21,
CERKL, CIITA, CLEC17A, CLEC2D, COTL1, CPNE7, CSF2RA, CST7, CTSW, CXCL10, CXCL16, CXCR3, CXCR4, CYTIP, DEF6, DENND1C, DGKA, DOCK10, DOCK8, DUSP2, EOMES, EPSTI1, ERN1, ETV7, EVL,
FASLG, FCHO1, FCRL6, FGD3, FMNL1, FOXP3, FXYD7, FYB1, GBP2, GBP5, GFI1, GNLY, GPR15, GPR174, GPR18, GPR183, GPR65, GRAP2, GZMA, GZMB, GZMH, GZMM, H1-3, H2BC7, H2BC8,
HASPIN, HCST, HEATR9, HLA-A, HLA-B, HLA-C, HLA-DMA, HLA-DMB, HLA-DOA, HLA-DPA1, HLA-DPB1, HLA-DQA1, HLA-DQB1, HLA-DRA, HLA-DRB1, HLA-F, HSH2D, ICOS, IFNG, IL12RB1, IL21R, IL2RB, IL2RG, IL9R, INPP5D,
IRF1, ITGA4, ITGAL, ITGAX, ITGB7, ITK, ITPRIPL1, JAML, KCNA3, KIF21B, KIR3DL2, KLRB1, KLRC2, KLRC3, KLRC4, KLRD1, KLRG1, KLRK1, KNTC1, LAG3, LCK, LCP2, LGALS2, LIMD2, LPXN,
LRRC63, LTA, LTB, LY9, MAP4K1, MATK, MCF2L2, MCOLN2, MEF2B, MS4A1, MUC16, MYB, MYBL1, MYO1F, MYO1G, NCR1, NCR3, NIBAN3, NKG7, NLRC3, NLRC5, NUP210, OLR1, OR52N4, P2RY10,
PARP15, PATL2, PCED1B, PDCD1, PIK3CD, PLAC8, PLCB2, PLD4, PRF1, PSMB8, PSMB9, PSTPIP1, PTGDR, PTK6, PTPN22, PTPN6, PTPN7, PTPRC, PYHIN1, RAB27B, RAB37, RASAL3, RASGRF1, RASGRP1, RASSF5,
RBM38, RBP5, RGS1, RNF166, RUBCNL, RUFY4, RUNX2, RUNX3, SAMD3, SEPTIN1, SH2D1A, SH2D2A, SH3BP1, SIDT1, SKAP1, SLA2, SLC25A53, SLFN12L, SMIM35, SNAI3, SP110, SP140, SP140L, SPN, SPNS3,
STAT4, STK4, SUSD3, SYTL1, TAGAP, TAP1, TAP2, TBC1D10C, TBX21, TESPA1, TFAP2E, THEMIS, THEMIS2, TIFAB, TLR9, TMA7B, TMC6, TMC8, TNF, TNFAIP3, TOP6BL, TRAC, TRAF1, TRAF3IP3, TRAF5,
TRAT1, TRAV12-1, TRAV12-3, TRAV13-1, TRAV13-2, TRAV2, TRAV27, TRAV4, TRAV8-2, TRAV8-3, TRAV8-6, TRAV9-2, TRBC1, TRBC2, TRBJ1-1, TRBJ1-2, TRBJ1-5, TRBJ2-1, TRBJ2-3, TRBJ2-7, TRBV10-3, TRBV12-3, TRBV15, TRBV19, TRBV2,
TRBV20-1, TRBV23-1, TRBV24-1, TRBV25-1, TRBV27, TRBV28, TRBV29-1, TRBV3-1, TRBV4-1, TRBV4-2, TRBV5-1, TRBV5-4, TRBV5-5, TRBV5-6, TRBV6-3, TRBV6-5, TRBV6-6, TRBV7-2, TRBV7-3, TRBV7-4, TRBV7-6, TRBV7-9, TRBV9, TRDC, TRGC1,
TRGC2, TRGV2, TRGV3, TRGV8, TRGV9, TRIM22, TRIM46, TSPAN32, TTC16, TTC24, UBASH3A, UNC13D, WNT1, WNT10B, XCL1, XCL2, ZAP70, ZBP1, ZCCHC18, ZMYND15, ZNF683, ZNF80, ZNF831
